Male Breast Neoplasms
Homo sapiens, Rat Genome Database disease ontology annotations

Any neoplasms of the male breast. These occur infrequently in males in developed countries, the incidence being about 1% of that in females.

Identifier: DOID:9000357
Synonyms: Male Breast Neoplasm; Male Breast Tumor; Male Breast Tumors; neoplasm of male breast
Parent terms: is a Breast Neoplasms
Child terms with annotated genes: male breast cancer (2)
Evidence codes: EXP inferred from experiment; IAGP association of genotype and phenotype; IEP expression pattern

Genes annotated directly (5):
- AR (androgen receptor): EXP from CTD PMID:1303262 | disease progression, IEP PMID:14555518
- BRCA2 (BRCA2 DNA repair associated): susceptibility, IAGP PMID:18042939
- CHEK2 (checkpoint kinase 2): EXP from CTD PMID:11967536
- RAD51B (RAD51 paralog B): EXP from CTD PMID:23001122
- TOX3 (TOX high mobility group box family member 3): EXP from CTD PMID:23001122

Further genes annotated to more specific terms (1):
PALB2
